# Congenital hypomyelinating neuropathy

Organism: Homo sapiens
Source: DisGeNET, all sources
Class: Disease or Syndrome

Score 0.3 or more (1):
- EGR2 (early growth response 2)

Score 0.1 to 0.3 (1):
- MPZ (myelin protein zero)

Score below 0.1, mostly text-mined (9):
- PMP22 (peripheral myelin protein 22)
- CNTNAP1 (contactin associated protein 1)
- RNMT (RNA guanine-7 methyltransferase)
- NRG1 (neuregulin 1)
- NAB1 (NGFI-A binding protein 1)
- NAB2 (NGFI-A binding protein 2)
- SOX10 (SRY-box transcription factor 10)
- MAD2L1BP (MAD2L1 binding protein)
- KIF1B (kinesin family member 1B)

UMLS: C0393818
